Organism: Rattus norvegicus
Source: miEAA, miRWalk GO mature

microRNAs (4):
- rno-miR-134-5p
- rno-miR-376b-5p
- rno-let-7d-5p
- rno-miR-124-3p

microRNA set: GO0042490 mechanoreceptor differentiation
